# intraciliary transport particle A binding

Organism: Rattus norvegicus
Source: Gene Ontology annotations
Aspect: molecular function
Evidence codes: IEA electronic annotation; ISO sequence orthology

Binding to an intraciliary transport particle A (IFT A) complex.

Genes annotated directly (3):
- Iftap (intraflagellar transport associated protein): enables, ISO
- Tulp3 (TUB like protein 3): enables, IEA; ISO
- Tub (TUB bipartite transcription factor): enables, ISO

Identifier: GO:0120160
Synonyms: intraciliary transport complex A binding; intraflagellar transport complex A binding; intraflagellar transport particle A binding
Parent terms: is a protein-containing complex binding
